Organism: Homo sapiens
Source: Alliance of Genome Resources disease annotations
Evidence codes: IAGP association of genotype and phenotype

Associated genes (1):
- KIZ (kizuna centrosomal protein): implicated, IAGP

Disease: retinitis pigmentosa 69
A retinitis pigmentosa that has material basis in mutation in the KIZ gene on chromosome 20p11.
Identifier: DOID:0110410
Synonyms: KIZ-related condition; KIZ-RELATED DISORDERS; KIZ-RELATED RETINOPATHY; RP69
Parent terms: is a autosomal recessive disease; is a retinitis pigmentosa
